Organism: Homo sapiens
Source: Harmonizome dataset Pathway Commons Protein-Protein Interactions
Set type: interacting protein
Association: protein-protein associations from low-throughput or high-throughput protein-protein interaction data
Measurement: association by data aggregation

Genes (2):
- TNFRSF25 (TNF receptor superfamily member 25)
- TNFRSF6B (TNF receptor superfamily member 6b)

Gene list: TNFSF15
tumor necrosis factor (ligand) superfamily, member 15. The protein encoded by this gene is a cytokine that belongs to the tumor necrosis factor (TNF) ligand family. This protein is abundantly expressed in endothelial cells, but is not expressed in either B or T cells. The expression of this protein is inducible by TNF and IL-1 alpha. This cytokine is a ligand for receptor TNFRSF25 and decoy receptor TNFRSF21/DR6. It can activate NF-kappaB and MAP kinases, and acts as an autocrine factor to induce apoptosis in endothelial cells. This cytokine is also found to inhibit endothelial cell proliferation, and thus may function as an angiogenesis inhibitor. Two transcript variants encoding different isoforms have been found for this gene. [provided by RefSeq, Feb 2011] (NCBI Entrez Gene Database, 9966)
Link: http://www.ncbi.nlm.nih.gov/gene/9966
